Organism: Homo sapiens
Source: Harmonizome dataset Sanger Dependency Map Cancer Cell Line Proteomics
Set type: cell line
Association: gene-cell line associations by differential expression of genes across cell lines
Measurement: protein expression by mass spectrometry

Higher abundance (99):
ABI2, ACOT2, ALDH1A1, ANAPC10, ANKFY1, ATG5, ATXN2, C1orf198, CCDC102A, CCDC25, CCP110, CDC34, CHD8, CHMP3, COBLL1, COL12A1, COL5A2, CPSF2, CPSF3, CRAT, CRK, CSTF2, CYB5B, DCBLD1, DUSP3,
DYNLT1, EFR3A, ENY2, ERCC1, ERCC6, FABP5P11, FTO, GINS3, GPKOW, HAUS6, HEATR3, HEBP1, HOOK3, IFIH1, INSR, IRF2BPL, ISYNA1, IWS1, KIF4A, KIF5B, KLC1, KREMEN2, LARP4, LSM1, LTV1,
LXN, MAP7D3, MED11, METAP2, METTL16, METTL3, MMP27, MTA1, NCAM2, NEK9, NFAT5, NRBP1, ORC2, ORC3, OXR1, PAPOLA, PBDC1, PCM1, PDSS2, PET100, PFAS, PHF23, POLE3, POLR1C, POLR1D,
POLR2L, PRRC2A, PRTFDC1, QKI, RABL6, RNF113A, ROCK1, SMG9, SNX27, SOX21, TAOK1, TARBP2, TBCC, TCEAL4, TFPI, TIA1, TMEM263, TP53I3, TRPV2, TSC22D2, TWSG1, UBE2R2, UBXN2A, ZC3H15

Lower abundance (96):
- ACTR8 (actin related protein 8)
- ADAM15 (ADAM metallopeptidase domain 15)
- ARIH1 (ariadne RBR E3 ubiquitin protein ligase 1)
- ATAD1 (ATPase family AAA domain containing 1)
- BCAP29 (B cell receptor associated protein 29)
- BCOR (BCL6 corepressor)
- C19orf47 (chromosome 19 open reading frame 47)
- CAB39L (calcium binding protein 39 like)
- CANX (calnexin)
- CD47 (CD47 molecule)
- CDS2 (CDP-diacylglycerol synthase 2)
- CEBPE (CCAAT enhancer binding protein epsilon)
- CEPT1 (choline/ethanolamine phosphotransferase 1)
- CHD1 (chromodomain helicase DNA binding protein 1)
- CRCP (CGRP receptor component)
- CRELD2 (CRELD disulfide isomerase 2)
- DAD1 (defender against cell death 1)
- DDX59 (DEAD-box helicase 59)
- DERL1 (derlin 1)
- DNTTIP1 (deoxynucleotidyltransferase terminal interacting protein 1)
- DPM3 (dolichyl-phosphate mannosyltransferase subunit 3, regulatory)
- EFL1 (elongation factor like GTPase 1)
- EHD1 (EH domain containing 1)
- ERCC3 (ERCC excision repair 3, TFIIH core complex helicase subunit)
- ERGIC1 (endoplasmic reticulum-golgi intermediate compartment 1)
- ESYT2 (extended synaptotagmin 2)
- EVA1A (eva-1 homolog A, regulator of programmed cell death)
- FIS1 (fission, mitochondrial 1)
- GCDH (glutaryl-CoA dehydrogenase)
- GCHFR (GTP cyclohydrolase I feedback regulator)
- GNAI3 (G protein subunit alpha i3)
- GNAS (GNAS complex locus)
- GNB3 (G protein subunit beta 3)
- GOLGA7 (golgin A7)
- GRN (granulin precursor)
- HSBP1 (heat shock factor binding protein 1)
- HTATIP2 (HIV-1 Tat interactive protein 2)
- ISOC2 (isochorismatase domain containing 2)
- KIAA0930 (KIAA0930)
- KIF5C (kinesin family member 5C)
- LAMTOR3 (late endosomal/lysosomal adaptor, MAPK and MTOR activator 3)
- LLGL2 (LLGL scribble cell polarity complex component 2)
- LRRC34 (leucine rich repeat containing 34)
- MAP7 (microtubule associated protein 7)
- MIOS (meiosis regulator for oocyte development)
- MRPL54 (mitochondrial ribosomal protein L54)
- MYH14 (myosin heavy chain 14)
- NDUFB5 (NADH:ubiquinone oxidoreductase subunit B5)
- NIPSNAP3A (nipsnap homolog 3A)
- NUP153 (nucleoporin 153)
- OCIAD2 (OCIA domain containing 2)
- PATZ1 (POZ/BTB and AT hook containing zinc finger 1)
- PDPR (pyruvate dehydrogenase phosphatase regulatory subunit)
- PEX16 (peroxisomal biogenesis factor 16)
- PIK3R1 (phosphoinositide-3-kinase regulatory subunit 1)
- PIK3R2 (phosphoinositide-3-kinase regulatory subunit 2)
- PRMT6 (protein arginine methyltransferase 6)
- PTCD1 (pentatricopeptide repeat domain 1)
- RAB39A (RAB39A, member RAS oncogene family)
- RAB6A (RAB6A, member RAS oncogene family)
- RAB6B (RAB6B, member RAS oncogene family)
- RABL3 (RAB, member of RAS oncogene family like 3)
- RALGAPB (Ral GTPase activating protein non-catalytic subunit beta)
- RBBP5 (RB binding protein 5, histone lysine methyltransferase complex subunit)
- RCOR3 (REST corepressor 3)
- S100A10 (S100 calcium binding protein A10)
- SAR1B (secretion associated Ras related GTPase 1B)
- SERPINB1 (serpin family B member 1)
- SIGIRR (single Ig and TIR domain containing)
- SLC25A1 (solute carrier family 25 member 1)
- SSR1 (signal sequence receptor subunit 1)
- STK10 (serine/threonine kinase 10)
- SYP (synaptophysin)
- SYPL1 (synaptophysin like 1)
- TBC1D17 (TBC1 domain family member 17)
- TIMM22 (translocase of inner mitochondrial membrane 22)
- TLK1 (tousled like kinase 1)
- TMCO1 (transmembrane and coiled-coil domains 1)
- TMEM115 (transmembrane protein 115)
- TMEM126A (transmembrane protein 126A)
- TNPO3 (transportin 3)
- TOE1 (target of EGR1, exonuclease)
- TRADD (TNFRSF1A associated via death domain)
- TRAF2 (TNF receptor associated factor 2)
- TRIM27 (tripartite motif containing 27)
- TTYH2 (tweety family member 2)
- TUBA8 (tubulin alpha 8)
- UBE4B (ubiquitination factor E4B)
- UQCC1 (ubiquinol-cytochrome c reductase complex assembly factor 1)
- URM1 (ubiquitin related modifier 1)
- VAC14 (VAC14 component of PIKFYVE complex)
- VKORC1 (vitamin K epoxide reductase complex subunit 1)
- VKORC1L1 (vitamin K epoxide reductase complex subunit 1L1)
- XPC (XPC complex subunit, DNA damage recognition and repair factor)
- YTHDC1 (YTH N6-methyladenosine RNA binding protein C1)
- ZFC3H1 (zinc finger C3H1-type containing)

Gene list: TOV-112D
TOV-112D is a human epithelial cell line initiated in October of 1992 from a patient with early onset ovarian cancer. The patient was of French-Canadian descent with an unknown family history of ovarian cancer. (Experimental Factor Ontology, EFO_0005263)
Link: https://cellmodelpassports.sanger.ac.uk/passports/SIDM01170
